GO term: mesenchymal to epithelial transition involved in metanephros morphogenesis
Species: Canis lupus familiaris
Database: Gene Ontology annotations
Description: A transition where a mesenchymal cell establishes apical/basolateral polarity,forms intercellular adhesive junctions, synthesizes basement membrane components and becomes an epithelial cell that will contribute to the shaping of the metanephros.
Identifier: GO:0003337
Parent terms: is a epithelial cell differentiation involved in kidney development; is a mesenchymal to epithelial transition; part of metanephric renal vesicle morphogenesis
Child terms with annotated genes: mesenchymal to epithelial transition involved in metanephric renal vesicle formation (1)
Aspect: biological process
Evidence codes: IEA electronic annotation

Genes annotated directly: involved in, IEA (4):
GREM1, GDNF, SIX2, SALL1

Further genes annotated to more specific terms (1):
SMO
